Organism: Homo sapiens
Source: miEAA, GO Annotations indirect mature

microRNAs (176):
hsa-miR-107, hsa-miR-1178-3p, hsa-miR-1193, hsa-miR-1224-3p, hsa-miR-124-3p, hsa-miR-1245a, hsa-miR-1246, hsa-miR-125a-5p, hsa-miR-125b-5p, hsa-miR-1266-5p, hsa-miR-1277-5p, hsa-miR-129-5p, hsa-miR-1290, hsa-miR-1295b-3p, hsa-miR-130b-5p, hsa-miR-135a-5p, hsa-miR-137-3p, hsa-miR-148a-5p, hsa-miR-148b-3p, hsa-miR-1827, hsa-miR-190a-3p, hsa-miR-1910-3p, hsa-miR-192-5p, hsa-miR-196b-5p, hsa-miR-1976,
hsa-miR-203a-3p, hsa-miR-204-5p, hsa-miR-211-5p, hsa-miR-212-5p, hsa-miR-219a-5p, hsa-miR-22-3p, hsa-miR-2392, hsa-miR-2467-3p, hsa-miR-296-3p, hsa-miR-29a-5p, hsa-miR-29b-2-5p, hsa-miR-3126-5p, hsa-miR-3140-3p, hsa-miR-3156-3p, hsa-miR-3167, hsa-miR-324-5p, hsa-miR-335-3p, hsa-miR-335-5p, hsa-miR-338-3p, hsa-miR-339-5p, hsa-miR-345-3p, hsa-miR-3612, hsa-miR-3613-3p, hsa-miR-3667-3p, hsa-miR-3679-3p,
hsa-miR-371a-5p, hsa-miR-371b-5p, hsa-miR-372-5p, hsa-miR-373-5p, hsa-miR-377-5p, hsa-miR-378a-5p, hsa-miR-3920, hsa-miR-3934-3p, hsa-miR-3940-3p, hsa-miR-3973, hsa-miR-4251, hsa-miR-4257, hsa-miR-4268, hsa-miR-4282, hsa-miR-4287, hsa-miR-4301, hsa-miR-4303, hsa-miR-4311, hsa-miR-4319, hsa-miR-4329, hsa-miR-433-3p, hsa-miR-4428, hsa-miR-4445-5p, hsa-miR-4446-5p, hsa-miR-4448,
hsa-miR-4454, hsa-miR-4476, hsa-miR-4510, hsa-miR-4518, hsa-miR-4520-2-3p, hsa-miR-4520-3p, hsa-miR-4522, hsa-miR-4529-3p, hsa-miR-455-3p, hsa-miR-4643, hsa-miR-4659a-5p, hsa-miR-4659b-5p, hsa-miR-466, hsa-miR-4666b, hsa-miR-4685-3p, hsa-miR-4695-5p, hsa-miR-4710, hsa-miR-4726-3p, hsa-miR-4728-3p, hsa-miR-4731-5p, hsa-miR-4732-3p, hsa-miR-4753-3p, hsa-miR-4755-5p, hsa-miR-4757-5p, hsa-miR-4768-5p,
hsa-miR-4776-3p, hsa-miR-4782-3p, hsa-miR-4783-3p, hsa-miR-4789-3p, hsa-miR-4789-5p, hsa-miR-490-5p, hsa-miR-5006-3p, hsa-miR-5011-3p, hsa-miR-5011-5p, hsa-miR-508-3p, hsa-miR-5089-5p, hsa-miR-5186, hsa-miR-5197-3p, hsa-miR-520g-3p, hsa-miR-520h, hsa-miR-532-3p, hsa-miR-5580-3p, hsa-miR-5589-5p, hsa-miR-5590-5p, hsa-miR-5697, hsa-miR-580-3p, hsa-miR-6079, hsa-miR-6086, hsa-miR-610, hsa-miR-6127,
hsa-miR-6129, hsa-miR-6130, hsa-miR-6133, hsa-miR-616-5p, hsa-miR-619-5p, hsa-miR-642a-5p, hsa-miR-6499-3p, hsa-miR-650, hsa-miR-6506-5p, hsa-miR-6511a-5p, hsa-miR-6516-5p, hsa-miR-659-3p, hsa-miR-665, hsa-miR-670-5p, hsa-miR-671-5p, hsa-miR-6734-3p, hsa-miR-6744-3p, hsa-miR-6758-5p, hsa-miR-6760-5p, hsa-miR-6761-5p, hsa-miR-6766-3p, hsa-miR-6772-3p, hsa-miR-6790-3p, hsa-miR-6813-3p, hsa-miR-6821-3p,
hsa-miR-6823-5p, hsa-miR-6832-3p, hsa-miR-6833-3p, hsa-miR-6834-5p, hsa-miR-6840-3p, hsa-miR-6843-3p, hsa-miR-6848-3p, hsa-miR-6856-5p, hsa-miR-6873-5p, hsa-miR-6875-5p, hsa-miR-6876-5p, hsa-miR-6878-3p, hsa-miR-6878-5p, hsa-miR-6885-3p, hsa-miR-6887-3p, hsa-miR-6888-5p, hsa-miR-7-5p, hsa-miR-7702, hsa-miR-7850-5p, hsa-miR-7977, hsa-miR-8065, hsa-miR-8075, hsa-miR-8079, hsa-miR-876-5p, hsa-miR-9500,
hsa-miR-96-5p

microRNA set: G protein-coupled serotonin receptor activity (GO:0004993)
